# NANOGNB (NANOG neighbor homeobox)

Organism: Homo sapiens
Source: ChEA3, GTEx co-expression library
Content: the 300 genes whose expression follows the factor's most closely across GTEx samples

Co-expressed genes (300):
LUZP4 TFDP3 MAGEA3 MAGEB2 C19orf84 MAGEA4 PAGE2B MAGEA6 PPP4R3C MAGEC2 ANHX DPEP3 LINC01148 TKTL1 PRAME MAGEA1 DMRT1 MAGEB10 DCAF4L1 MAGEC1 PAGE5 PASD1 LINC01647 MAGEB1 PAGE2
CHEK2P2 ACTL8 PAGE1 CTCFL OR56A1 ESX1 DPPA2 MAGEB6 KIAA1210 RBMXL3 TRIM60 SSX3 TSPY2 TRPC5OS KEL HENMT1 HERC5 DCAF8L1 PRR23B LINC01947 TRIM71 TAF7L TOPAZ1 TSPYL6 MAGEB16
FATE1 DAZL DCAF4L2 FOXR1 SSX1 DPPA4 SUSD3 PRR23A EPPIN UBBP4 SYCP1 BEND2 SPO11 SAGE1 FMR1NB TEX101 MAGEB3 MEI1 FBXO47 MEIOSIN LINC01419 DEFB123 VCX3A GLUD2 ZCWPW1
PRND UTF1 ASZ1 DCAF12L1 SYCP3 SEPTIN14 CST9L DMRTC2 ASB9 C18orf63 FAM9A MAGEA10 DDX43 SMC1B RHOXF2 FOXR2 MAGEB4 GSC2 DEFB119 MAGEA11 MEIOB LINC00564 PRDM9 RBM44 LINC01019
PIWIL2 RTL9 EZHIP ISYNA1 BTBD18 LINC02096 CCNB3 XAGE5 PHF8 CMTR1 NR6A1 C5orf47 PRDM7 MORC1 CCDC172 CCDC73 NANOS2 OOSP2 LINC01511 TDRG1 RHOXF2B RBM46 RNF17 TDRD9 HORMAD1
STK31 TEX19 C5orf58 ZNF200 WFDC6 STAG3 OR51H1 UIMC1 USP26 LINC02116 LINC01030 LINC01203 TEX14 KCNK13 TERB1 STRN4 OR51T1 BUD23 TSPY10 RAD51AP2 SAP130 WNK3 VCX2 LINC01692 MAJIN
MED26 TDRD12 DCAF8L2 FKBP6 ZNF541 TSPY1 RAD9B SERPINA5 RBMY2FP TDRD1 SENP1 NXF3 CT47B1 EID3 REEP6 HMGN5 MAGEB18 OTUD6A TOMM34 ZNF560 OR52E2 MRGBP DDX4 SLC52A3 TEX30
PPP6R1 VCX MOV10L1 C1orf146 PRSS38 MAGEA12 DMRTB1 RNF138 TESMIN BAG6 C2orf78 SBNO1 OR52D1 HORMAD2 SLC25A31 BTBD9-AS1 MIR202HG CT55 FTHL17 RAE1 LIN28B KIF24 PNMA6E NUP98 USP32
RAD17 SYCP2 PHF13 NUP214 MED15P9 EGLN2 PKMYT1 PRR23C H2BC1 PSMA8 ANKRD31 PTPRVP IHO1 XRCC6 TBX22 ZNF729 TCF3 BRAP GAGE1 ZNF473 PRDM14 ADAD2 GSTM3 INCA1 NAA11
SYCE2 CNOT10 TRIP12 RBMY1E CHODL SHOC1 UBE2S ZSCAN5B AUNIP KASH5 SHARPIN VRK3 LRCH4 TPRX1 KDM5B SPATA22 IFI27L1 CNTD1 R3HCC1L LINC01206 VCF1 C2orf42 TDRD5 SYNGR4 ZPBP2
SAYSD1 NUP188 TCAM1P TEX12 DDX39A NLRP7 GLB1L AURKC RBMXL2 FANCA REDIC1 KDM1A KNL1 G6PD ARID3B SYCE1 HSF2BP DMC1 DBF4B LINC00879 PPM1G ATF7IP2 KRABD1 TUBB4B CATSPER1
ZNF707 OR51Q1 GGA1 LYAR SUPT5H SLC26A8 LINC00554 MEIOC ARRDC5 PRMT2IP NCOR1P1 NPAP1 MAEL NLRP4 CRYGC BEND4 RNFT1 M1AP FBRS EXD1 ZNF646 KCTD19 DNAJC5G SPDYA H3-5
